Disease: Oxygen-Induced Retinopathy
Species: Mus musculus
Database: Rat Genome Database disease ontology annotations
Description: A noninflammatory disorder of the retina, involving neuronal damage induced by hypoxic conditions, that is a widely used animal model of retinopathy of prematurity (ROP).
Identifier: DOID:9002909
Synonyms: OIP; OIR
Parent terms: is a retinopathy of prematurity
Evidence codes: IDA direct assay; IEP expression pattern; IMP mutant phenotype; ISO sequence orthology

Genes annotated directly (37):
- Sod1 (superoxide dismutase 1, soluble): IMP PMID:16741961
- Vegfa (vascular endothelial growth factor A): ISO PMID:15303088 | ameliorates, IEP PMID:35445044
- Serpine1 (serine (or cysteine) peptidase inhibitor, clade E, member 1): IEP PMID:19443721 | severity, IMP PMID:19443721 | treatment, ISO PMID:11133880
- Fasl (Fas ligand): IMP PMID:17102953
- Casp3 (caspase 3): ameliorates, IEP PMID:35445044
- Ephb4 (Eph receptor B4): treatment, ISO PMID:26670826
- Stat3 (signal transducer and activator of transcription 3): IEP PMID:16303927
- Ndp (Norrie disease (pseudoglioma) (human)): treatment, IMP PMID:20053900
- Csnk2a1 (casein kinase 2, alpha 1 polypeptide): IEP PMID:16651637
- Bcl2 (B cell leukemia/lymphoma 2): ameliorates, IEP PMID:35445044
- Pparg (peroxisome proliferator activated receptor gamma): IEP PMID:18806296
- Ntn1 (netrin 1): treatment, ISO PMID:26670826
- Il1b (interleukin 1 beta): ameliorates, IEP PMID:35445044
- Fas (Fas cell surface death receptor): IEP PMID:17102953
- Ghrl (ghrelin): ISO PMID:21642627
- Mapk8 (mitogen-activated protein kinase 8): IMP PMID:19433784
- Mobp (myelin-associated oligodendrocytic basic protein): ISO PMID:21350694
- Ptafr (platelet-activating factor receptor): treatment, ISO PMID:12356842
- Csnk2a2 (casein kinase 2, alpha prime polypeptide): IEP PMID:16651637
- Adipoq (adiponectin, C1Q and collagen domain containing): treatment, IDA PMID:19342600
- Igf1 (insulin-like growth factor 1): ISO PMID:18344903
- Ccl2 (C-C motif chemokine ligand 2): IEP PMID:16710171 | treatment, ISO PMID:19038868
- Csnk2b (casein kinase 2, beta polypeptide): IEP PMID:16651637
- Serpinf1 (serine (or cysteine) peptidase inhibitor, clade F, member 1): susceptibility, ISO PMID:11916948 | treatment, ISO PMID:21281801
- Ptger3 (prostaglandin E receptor 3 (subtype EP3)): ISO PMID:12821538
- Dll4 (delta like canonical Notch ligand 4): treatment, ISO PMID:26670826
- Kdr (kinase insert domain protein receptor): ISO PMID:17349140 | treatment, ISO PMID:15951738
- Tug1 (taurine upregulated gene 1): ameliorates, IEP PMID:35445044
- Amigo2 (adhesion molecule with Ig like domain 2): treatment, IMP PMID:26553931
- Ghsr (growth hormone secretagogue receptor): treatment, ISO PMID:21642627
- Hif1a (hypoxia inducible factor 1, alpha subunit): IEP PMID:20220049 | ameliorates, IEP PMID:35445044 | treatment, IDA PMID:18087198
- Mir126a (microRNA 126a): ameliorates, IDA PMID:21586283
- Efnb2 (ephrin B2): ISO PMID:26670826
- Ccn1 (cellular communication network factor 1): ameliorates, IEP PMID:35445044
- Hmgb1 (high mobility group box 1): treatment, IEP PMID:24371837
- Mir145a (microRNA 145a): ameliorates, IMP PMID:35445044
- Tnf (tumor necrosis factor): IMP PMID:15681845; IMP PMID:19342600 | ameliorates, IEP PMID:35445044
